Gene list: mmu-miR-1188-5p
Species: Mus musculus
Database: Enrichr library miRTarBase 2017
Set type: experimentally supported targets of a microRNA
Resource: http://mirtarbase.mbc.nctu.edu.tw/

Genes (34):
Actr10 Bcl2l11 C4ORF46 Ca5b Clec7a Clvs1 Col8a1 Dnlz Gas2l3 Il18r1 Itsn1 Man1c1 Mrgpre Neu3 Padi2 Pfkl Pigv Reps2 Rnf11 Rtkn2 SAA2-SAA4 Sh2d2a Slc1a7 Slc9d1 Sp9
Sumf2 Tmem278 Tmem47 Tmem69 Unc93a Vash1 Vsnl1 Wars2 Zfp329
